Disease: Landau-Kleffner syndrome
Species: Homo sapiens
Database: Rat Genome Database disease ontology annotations
Description: A childhood electroclinical syndrome that is characterized by the loss of language comprehension (auditory verbal agnosia) and verbal expression (aphasia) in association with severely abnormal electroencephalographic (EEG) findings during sleep and clinical seizures in most patients.
Identifier: DOID:2538
Synonyms: acquired aphasia with convulsive disorder; Acquired Aphasia with Epilepsy; Acquired Childhoood Aphasia with Convulsive Disorder; Acquired Epileptic Aphasia; Acquired Epileptic Aphasias; Acquired Epileptiform Aphasia
Parent terms: is a childhood electroclinical syndrome
Evidence codes: EXP inferred from experiment; IAGP association of genotype and phenotype

Genes annotated directly (2):
- GRIN2A (glutamate ionotropic receptor NMDA type subunit 2A): EXP from CTD PMID:23933820; IAGP from ClinVar; IAGP from ClinVar PMID:16199547; 22 more
- GRIN2B (glutamate ionotropic receptor NMDA type subunit 2B): IAGP from ClinVar PMID:25741868
